Gene set: PMC6996360 F2
Species: Homo sapiens
Database: Enrichr library PFOCR Pathways 2023
Study: PMC6996360
Set type: genes read from a pathway figure of a published paper
Resource: https://pfocr.wikipathways.org/

Genes (15):
MSH2, SMAD2, RALGDS, FOS, BCL2, TGFBR2, CASP9, SMAD3, BAD, APC, CASP3, MSH6, DCC, SMAD4, JUN
